# arginine catabolic process to ornithine (GO:0019547)

Organism: Homo sapiens
Source: miEAA, GO Annotations indirect mature

microRNAs (5):
- hsa-let-7a-5p
- hsa-miR-30a-5p
- hsa-miR-7-5p
- hsa-miR-16-5p
- hsa-miR-1-3p
